Synaptic term: synaptic vesicle docking
Species: Homo sapiens
Database: SynGO expert annotations, shown on human orthologs
Identifier: GO:0016081
Parent terms: under synaptic vesicle exocytosis
Child terms with annotated genes: regulation of synaptic vesicle docking (3)

Genes annotated directly (5):
- CTBP2 (C-terminal binding protein 2): (Intact tissue, Genetic transformation, Electron Microscopy) PMID 26929012
- PPFIA3 (PPFI scaffold protein A3): (Cultured neurons, Genetic transformation, Electron Microscopy) PMID 29439199
- VAMP2 (vesicle associated membrane protein 2): (Cultured neurons, Genetic transformation, Antibody, Electron Microscopy) PMID 25374362
- RIMS1 (regulating synaptic membrane exocytosis 1): (Cultured neurons, Genetic transformation, Electron Microscopy) PMID 21241895
- RIMS2 (regulating synaptic membrane exocytosis 2): (Cultured neurons, Genetic transformation, Electron Microscopy) PMID 21241895

Further genes annotated to more specific terms (3):
- CAMK2A (calcium/calmodulin dependent protein kinase II alpha)
- SEPTIN5 (septin 5)
- STXBP5 (syntaxin binding protein 5)
